TISSUES Curated 2025
Organism: Homo sapiens
Source: Enrichr
Each entry lists genes or proteins expressed in a tissue or cell type.

GZMK, SERPINA1, XPO5, LGALS3BP, SRI, ID4, KNG1, S100A8 (ABDOMEN)
IGFBP1, SFTPD, DLK1, PAEP, PTGDS (AMNIOTIC FLUID)
TJP2, VCAN, KCNMB1, KCNMA1, AEBP1, AGER, CTNNBL1 (AORTIC SMOOTH MUSCLE)
SLC14A1, PHF10, PDZD11, DENND1A, TCTN1 (ARTERIAL SMOOTH MUSCLE)
GZMK, SERPINA1, XPO5, LGALS3BP, SRI, KNG1, S100A8 (ASCITES)
CD47, RAMAC, HLA-E, TP53, TSHR, TTC39C (BG-1 CELL)
CFAP73, SLITRK3, SLITRK5, OGA, PCDHA4, CKAP5, TOMM7 (BRAIN CANCER CELL)
EPCAM, UBE2C, CRMP1, XPA, ATAD3A, ATP6V1F (BRONCHOGENIC CARCINOMA CELL)
GSDME, OTOR, KCTD12, SLC26A5, COCH (COCHLEA)
UPK1B, CLCA2, DAPL1, MGARP, CTSV, SLC4A4 (CORNEAL EPITHELIUM)
EGR3, FGFBP2, CD28, FN1, THNSL2 (CYTOTOXIC T-LYMPHOCYTE)
PDGFRA, HRH4, FIP1L1, ALOX15, GAB3, SIGLEC8, PRSS21 (EOSINOPHIL)
SRP19, RHCE, DAZAP2, TINAGL1, ARG2 (ERYTHROBLAST)
KLF11, UBR1, ZSCAN29, EPOR, GANC (ERYTHROID CELL)
TTR, PTAFR, SGCA, ZBTB16, KCNAB1, KCNH2 (HEART VENTRICLE)
RASL12, TRIM63, UBL5, TMEM185A, PDGFD, TSC22D3, NPDC1 (IRIS)
EPCAM, UBE2C, CRMP1, XPA, ATAD3A, ATP6V1F (LUNG ADENOCARCINOMA CELL)
ATG9A, DEFB103B, AKAP14, DEFB103A, WWC2 (LUNG EPITHELIUM)
EIF3A, BTG1, MAZ, EXOSC9, IFNAR2 (LYMPHOBLASTOMA CELL)
PHOSPHO1, PRDX5, DDX25, MRTFB, SIRPD, MAPK15, CPA5 (MEDULLA OBLONGATA)
MAGI1, SRRM4, CIZ1, ZIC4, JKAMP, ELAVL2, MACROH2A1 (MEDULLOBLASTOMA CELL)
HPGDS, MED15, ZFPM1, MAP3K11, MATK, PSEN1, GP6 (MEGAKARYOCYTE)
NGRN, ZNF470, THEM6, EMILIN3, ZNF17 (MESENCHYMAL STEM CELL)
PHOSPHO1, PRDX5, DDX25, MRTFB, SIRPD, MAPK15, CPA5 (MYELENCEPHALON)
MDC1, EIF3A, GCH1, MTREX, CD47 (MYELOMONOCYTIC LEUKEMIA CELL)
HHATL, CAMK2D, MEF2D, PLA2G4F, PDE4DIP, PDE3A (MYOCARDIUM)
BPIFB1, DNAH11, DNAH9, SCNN1D, SCNN1A, LCN1, UGT2A2, S100A12 (NASAL MUCOSA)
ARHGAP44, CHD9, CCDC136, NICN1, ZNG1A, MYL12B (NASOPHARYNGEAL CARCINOMA CELL)
EPCAM, UBE2C, CRMP1, XPA, ATAD3A, ATP6V1F (NON-SMALL CELL LUNG CANCER CELL)
BPIFB1, DNAH11, DNAH9, SCNN1D, SCNN1A, LCN1, UGT2A2, S100A12 (NOSE)
BPIFB1, DNAH11, DNAH9, SCNN1D, SCNN1A (OLFACTORY EPITHELIUM)
NEU4, PGBD5, TGFBR3L, SAP30L, HAUS7, SEZ6 (OLIGODENDROGLIOMA CELL)
ATP6V0D1, ATP6V1E1, IL36B, CTSK, ITGB3, ACP5, TCIRG1, ATP6V1C1 (OSTEOCLASTOMA CELL)
CD47, RAMAC, HLA-E, TP53, TSHR, TTC39C (OVARY ADENOCARCINOMA CELL LINE)
CD47, RAMAC, HLA-E, TP53, TSHR, TTC39C (OVARY CANCER CELL LINE)
CD47, RAMAC, HLA-E, TP53, TSHR, TTC39C (OVARY CELL LINE)
MS4A7, CASR, PPP1R8, SNX15, KCNJ16, PKIG, COMMD5, VPS29 (PARATHYROID GLAND)
HTN3, BPIFA2, SPRR3, SLPI, CST5, HTN1 (PAROTID GLAND)
EXOSC10, TCF7L2, TNFSF11, PLCG1, CD99L2, GRB2, TRAIP, TRIM21 (PRE-T-LYMPHOCYTE)
NRP1, MAP4, NUBPL, ZNF519, KPNA7, UBA3, RPL28, ARL5B (PROSTATE ADENOCARCINOMA CELL)
